# PMC8519939-41525 2021 248 MOESM5 ESM.xlsx-EIF4E UP-Ensemble Gene ID

Organism: Homo sapiens
Source: Enrichr library Rummagene signatures
Set type: gene sets mined from supplementary tables of open-access papers
Resource: https://rummagene.com/

Labelled up (98):
- ACYP1 (acylphosphatase 1)
- AHSA1 (activator of HSP90 ATPase activity 1)
- ANKRD16 (ankyrin repeat domain 16)
- ATP5MF (ATP synthase membrane subunit f)
- ATP8B3 (ATPase phospholipid transporting 8B3)
- BMP3 (bone morphogenetic protein 3)
- BOLA1 (bolA family member 1)
- CACNB3 (calcium voltage-gated channel auxiliary subunit beta 3)
- CAMK2N2 (calcium/calmodulin dependent protein kinase II inhibitor 2)
- CARTPT (CART prepropeptide)
- CCDC187 (coiled-coil domain containing 187)
- CFHR1 (complement factor H related 1)
- CFHR2 (complement factor H related 2)
- CHCHD1 (coiled-coil-helix-coiled-coil-helix domain containing 1)
- CKMT2 (creatine kinase, mitochondrial 2)
- CNTN4 (contactin 4)
- DEDD (death effector domain containing)
- DNAJB5 (DnaJ heat shock protein family (Hsp40) member B5)
- DNPH1 (2'-deoxynucleoside 5'-phosphate N-hydrolase 1)
- DPY30 (dpy-30 histone methyltransferase complex regulatory subunit)
- DXO (decapping exoribonuclease)
- EIF4A3 (eukaryotic translation initiation factor 4A3)
- FABP7 (fatty acid binding protein 7)
- FAM117A (family with sequence similarity 117 member A)
- FBXL13 (F-box and leucine rich repeat protein 13)
- FBXO4 (F-box protein 4)
- FETUB (fetuin B)
- FKBP1B (FKBP prolyl isomerase 1B)
- FN3KRP (fructosamine 3 kinase related protein)
- FOXD2 (forkhead box D2)
- GEMIN6 (gem nuclear organelle associated protein 6)
- GTF2H5 (general transcription factor IIH subunit 5)
- HAUS7 (HAUS augmin like complex subunit 7)
- IDH1 (isocitrate dehydrogenase (NADP(+)) 1)
- IL18 (interleukin 18)
- ISOC2 (isochorismatase domain containing 2)
- ITPK1 (inositol-tetrakisphosphate 1-kinase)
- JOSD1 (Josephin domain containing 1)
- KCNC2 (potassium voltage-gated channel subfamily C member 2)
- KLF8 (KLF transcription factor 8)
- LAMC3 (laminin subunit gamma 3)
- LST1 (leukocyte specific transcript 1)
- MAP2K3 (mitogen-activated protein kinase kinase 3)
- MAPK8IP1 (mitogen-activated protein kinase 8 interacting protein 1)
- MDH2 (malate dehydrogenase 2)
- METTL1 (methyltransferase 1, tRNA methylguanosine)
- MON1A (MON1 vesicular trafficking associated A)
- MRPL17 (mitochondrial ribosomal protein L17)
- MRPL30 (mitochondrial ribosomal protein L30)
- MRPS35 (mitochondrial ribosomal protein S35)
- MS4A1 (membrane spanning 4-domains A1)
- MTX2 (metaxin 2)
- MYH6 (myosin heavy chain 6)
- NDRG1 (N-myc downstream regulated 1)
- NEGR1 (neuronal growth regulator 1)
- NKX2-8 (NK2 homeobox 8)
- NOP16 (NOP16 nucleolar protein)
- NPM3 (nucleophosmin/nucleoplasmin 3)
- NTPCR (nucleoside-triphosphatase, cancer-related)
- NUDCD2 (NudC domain containing 2)
- OSBPL10 (oxysterol binding protein like 10)
- PAGR1 (PAXIP1 associated glutamate rich protein 1)
- PFDN2 (prefoldin subunit 2)
- PHYKPL (5-phosphohydroxy-L-lysine phospho-lyase)
- PMM2 (phosphomannomutase 2)
- PNO1 (partner of NOB1 homolog)
- PPCS (phosphopantothenoylcysteine synthetase)
- PRSS1 (serine protease 1)
- PRSS2 (serine protease 2)
- PRSS3 (serine protease 3)
- PRSS3P2 (PRSS3 pseudogene 2)
- PTS (6-pyruvoyltetrahydropterin synthase)
- RGS3 (regulator of G protein signaling 3)
- RIPOR3 (RIPOR family member 3)
- RSAD1 (radical S-adenosyl methionine domain containing 1)
- SLC25A30 (solute carrier family 25 member 30)
- SNRNP25 (small nuclear ribonucleoprotein U11/U12 subunit 25)
- SNTB1 (syntrophin beta 1)
- SNX8 (sorting nexin 8)
- SRXN1 (sulfiredoxin 1)
- STPG2 (sperm tail PG-rich repeat containing 2)
- TAF11 (TATA-box binding protein associated factor 11)
- TALDO1 (transaldolase 1)
- TAX1BP3 (Tax1 binding protein 3)
- TMEM11 (transmembrane protein 11)
- TMEM230 (transmembrane protein 230)
- TP53I11 (tumor protein p53 inducible protein 11)
- TST (thiosulfate sulfurtransferase)
- TUFM (Tu translation elongation factor, mitochondrial)
- UBFD1 (ubiquitin family domain containing 1)
- UBL4A (ubiquitin like 4A)
- UCHL3 (ubiquitin C-terminal hydrolase L3)
- UQCC4 (ubiquinol-cytochrome c reductase complex assembly factor 4)
- UROS (uroporphyrinogen III synthase)
- VIPR2 (vasoactive intestinal peptide receptor 2)
- VPS28 (VPS28 subunit of ESCRT-I)
- VPS72 (vacuolar protein sorting 72 homolog)
- ZNRD2 (zinc ribbon domain containing 2)

Study: PMC8519939
